# Pulmonary arterial hypertension associated with portal hypertension

Organism: Homo sapiens
Source: DisGeNET, all sources
Class: Disease or Syndrome

Score below 0.1, mostly text-mined (9):
ANGPT1, CETN1, CYP19A1, ESR1, GDF2, PVR, S100A4, BSCL2, SDF4

UMLS: C1868851
